Organism: Bos taurus
Source: Gene Ontology annotations
Aspect: molecular function
Evidence codes: IEA electronic annotation

Genes annotated directly (2):
- GTPBP3 (GTP binding protein 3, mitochondrial): contributes to, IEA
- MTO1 (mitochondrial tRNA translation optimization 1): contributes to, IEA

GO term: tRNA 5-taurinomethyluridine synthase activity
Catalysis of the reaction: 5,10-methylenetetrahydrofolate + taurine + GTP + H2O + uridine34 in tRNA + A = 7,8-dihydrofolate + GDP + phosphate + 5-taurinomethyluridine34 in tRNA + H+ + AH2.
Identifier: GO:0160236
Parent terms: is a transferase activity; is a catalytic activity, acting on a tRNA
